Organism: Homo sapiens
Source: Enrichr library Rummagene signatures
Set type: gene sets mined from supplementary tables of open-access papers
Resource: https://rummagene.com/

Labelled up (1831):
CLIC3, NANOS3, PSORS1C2, EFNB2, CCKBR, TANC2, PITX2, DST, PRELP, APOBEC3B, WFDC2, HOXB9, FAM110B, FEZF1, FABP5, BCL2L11, TUBA1A, ZNF385B, SLITRK6, ENTPD4, TPBG, PDCD2, TCHP, TRIM38, LSAMP,
ITM2B, ALDH1L1, CLU, LYSMD2, GSTO1, ADM, CCDC80, KALRN, PGM5, H4C2, TMOD1, PCP4L1, DPP6, SOSTDC1, STC1, RORB, SH2D4A, SNCAIP, EOMES, OLFM1, SGO2, SERTAD4, GRAMD1C, IRX3, DIAPH3,
IDS, HBE1, GCNT1, DACT3, C1QTNF3, DAZ1, SIX6, PRDX4, ANGPTL4, CTC1, TMTC1, FOXA1, CXCL14, PHLDA3, FBXO5, ANXA2, MYSM1, TFAP2A, ACADL, H1-1, PRDM6, FBXO32, DAZL, CDH18, MAD2L2,
CRX, CRYGN, CDH2, CMAS, IGFBP5, PYCARD, UTS2, TPX2, MT-ND4L, S100A3, NUCLEOLIN, MITF, NREP, NPM3, ARL6IP1, ETV1, HYCC1, GLDN, AMOTL2, FXYD3, KCTD12, TMEM255A, PALLD, IL10, DNAH6,
GRIK2, PBK, CDC20, GSC, PRSS1, ALDH1A2, CCND3, NANOG, TNFSF15, H4C4, HSPE1, SALL1, SLC16A10, H4C6, PERP, AP1S1, ODAM, HESX1, CA4, ZNF503, DMRTA2, ITGB5, ID1, CCPG1, MFAP4,
SORBS2, ADAMTS9, SPTB, EPAS1, NKX2-3, MACROH2A2, VGLL1, MANBA, CDK1, INPP1, PDK1, IGFBP3, MT1X, TMPRSS11E, DLK1, SETSIP, NOG, ACP3, ZFP36L1, DCLK1, MEST, GREM2, SHROOM3, CNTNAP2, PCDH19,
USP18, NKX1-2, GYPB, ELMOD1, PAG1, FAM181B, HLA-DRB4, MAP2, GCLM, NECTIN2, HES7, BEND4, TGM2, GTSE1, SULF1, TIMP4, UBL3, SCPEP1, FXYD6P3, ZAP70, EMB, CDK6, CDCA2, DYNC1I1, DYNLL1,
MME, PTN, INPP4B, FGFR1, EFEMP1, SERPINF1, KLB, PDCD4, MANEA, CYB5A, GPRIN3, B3GALT5, VIPR2, PAX2, SOCS1, DDTL, PAK1IP1, CCBE1, DSEL, GARIN1B, PTTG3P, GDF6, DRAXIN, CA12, TEX14,
IVNS1ABP, DNMT3B, PPP1R2P1, DDIT4L, PTPRN, USP28, SSBP3, NUDT10, LPAR4, NMU, GRB14, MCHR1, GPX2, LRRN1, BTF3, ELL2, TSHZ2, GABRP, MACC1, KCNG1, PDE4D, P2RY6, RAB31, CHST2, GFRA1,
MDN1, GRIN3A, STK31, F3, TSHZ3, PCDH10, MESP2, CLDN10, FAM110A, LRRC17, SLC36A2, RAB15, PPARGC1A, CEP55, SLFN5, SOX9, IGFBP7, PCDH17, WFDC1, SLC8A1, NR0B1, UACA, DSTN, CPEB4, TBC1D9,
SHC4, GABRB3, SEMA5A, KIAA0040, RFPL2, CALB2, WNT2, CDH1, NTF3, ANGPT1, LRRTM1, SHD, THSD7A, FGF19, LRATD1, LIMCH1, KCNV1, GCNT4, CCDC34, RAPGEF5, CRHBP, SPNS2, LOXL1, MYL12B, NAV1,
SLC28A3, ANXA2R, HPGD, SYT7, BUB3, CFAP95, ANXA4, NFE2L3, SCGB3A2, JAKMIP1, HEBP2, H4C13, TNFRSF9, PITPNM3, PPFIBP2, PSRC1, LRRC37A, GYPE, CD47, CASP3, ABHD12B, SLC1A3, SLC12A2, PLP1, TCERG1L,
TP53INP1, MTUS1, PTPRE, CCND2, SCN3B, CDKN2C, TCIM, SLC1A2, MAF, TGFBI, ANP32B, NKAIN4, NOX4, NEXMIF, GSTA1, BICD1, SPINK1, MT2A, MYL12A, L1TD1, GNA14, ESRRB, SYNE2, ENO2, ANKRD1,
CGA, H1-4, JUN, PIF1, TNFSF8, NR2F1, VCAM1, KCNJ13, LIMA1, FAM24B, DGKG, MFGE8, MAPK10, SRGAP3, PDHB, KIAA1217, KRT20, POSTN, DNAJC15, ANKRD24, MBNL3, RND3, ID2, FABP7, CEBPA,
ADRA2A, NETO2, RASGEF1B, TRPV6, SSTR2, RADX, B3GNT2, BNIP3, SORBS1, AMOTL1, HOXA9, MDFI, MAP1B, MUC15, LRRC38, FEZ1, ENTPD3, GAS1, PAX6, CYP27A1, SFRP2, CTSL, SYNE3, NCOA4, EYA2,
TACR1, KCNMB1, OTX2, VMO1, LHX2, AIF1L, H4C15, PEG10, ELK3, DMRT1, CHRNA9, ELAVL2, COL1A1, PNP, CCDC160, LHX1, HSPA1A, SLC40A1, PLA2G4A, H4C3, FKBP5, BMP2, EIF5AL1, GLIS3, GATA3,
HOXB7, CHRDL2, MIXL1, WNT4, TBR1, PCDH8, SUN2, TBX3, CXCL3, BTG2, H1-0, TNNT1, ANXA3, ATP8A1, CBR1, MXI1, CALCRL, ZFHX3, DPYSL5, NSG1, TACSTD2, SLC16A3, KPNA2, ATP2C2, GLI3,
RAB3B, HMGCS1, MT-CO1, NR2F2, GJA4, TFAP2B, RGS5, FYB1, LMOD2, GRAP2, SH3BP5, SYNPR, GPR157, RPUSD3, ERRFI1, CACNA1C, GRID2, H2AC4, DCAKD, AURKA, FAM89A, ENPEP, IRX1, HES1, TUBB6,
TPST2, CCN1, FGD6, BCHE, LURAP1L, CA2, GYPA, SPART, APOC1, FREM1, CLSTN2, CENPE, ZIC5, KIFC1, DLL3, CREG1, RDH12, TANC1, GRB10, RAB30, CFH, COMT, AZGP1, RFPL4A, DOK6,
TMPRSS15, RPS6KA5, ENPP4, SHBG, AFAP1L2, ALX1, KNSTRN, FAM43A, CALM2, CENPF, CDC42SE1, PRPH, PLAAT3, PTS, ZNF703, EMX2, MYH15, DNAJC13, DOK4, PPP1R17, HMGB2, ITGA5, P2RY1, PKM, SELL,
CYP26C1, RGS3, PWWP3B, CKB, IAH1, TRPC6, HDAC9, MEIS2, ELAPOR1, MAFB, COL5A2, NRCAM, STARD10, CCL2, NTNG2, PLS3, GABRA3, ABCA7, RHOU, CTNNB1, DIPK2A, HCRT, GPATCH11, FXYD6, PGM1,
LHX5, CHORDC1, TNMD, APBB1IP, GSTA3, SYT4, SH3KBP1, SACS, AFP, GPC3, TENT5B, LRRTM4, COLGALT2, FSHR, LAMA4, HMOX1, AMIGO2, LIX1, PLK2, CALB1, WT1, GUCY1A2, SV2C, TBXT, TCF7L2,
GAPT, MTUS2, DDX21, CYFIP2, H4C9, GATA2, PDLIM1, MTA2, CEP85L, CCND1, THBS2, SNTG1, SDC2, CYRIA, CLIC5, DENND2C, ALDH1L2, ENG, FOXA2, CTHRC1, LGI1, HOXA10, HLA-DQB2, LMO1, ADAMTS17,
TMSB4X, TRABD2B, BMP5, SEMA6D, ARL15, KIF4B, MYOF, CKAP2, GMPR, CD1D, CKS2, LRRC23, LGI2, BST2, RASGRP3, REXO2, DUT, FDX1, TFDP2, LHX9, GRPR, CKAP2L, ASCL1, HAND1, NRP1,
CATSPERG, FOXC1, TBC1D1, DPPA4, MESD, PIM2, MNDA, CXCL1, ROBO1, TFPI2, SST, TBX6, MMD, PRDM14, IFITM2, FOXB1, TAC1, SPSB2, TAOK3, AK4, SPATS2L, PPFIBP1, TMEM64, FERMT2, NUDT11,
HOXC8, NKX2-5, ZIC3, FGF9, SLITRK4, NNAT, FN1, HLTF, DLX5, NECTIN4, CDC50A, AK1, PPP1R2, DNAJC1, TTN, FBXO2, ASPHD2, TRIML2, ID4, DPF3, TMEM52B, EHBP1L1, SLC60A1, SLC2A3, HOXB4,
GNPNAT1, SLC14A2, SATB2, GUCY1B1, CRH, CEBPD, DACH1, VIM, INSYN2B, PLSCR1, LMNA, DUSP2, ASRGL1, PCSK9, ZEB1, ONECUT1, ODC1, HOXC9, SKIL, LEFTY1, CDX1, KRT8, PRKCE, HLA-DRB5, FAM24A,
YPEL2, GAD1, PRODH, NRXN1, DPYSL3, MKRN4P, NPR3, ATF3, TMC5, LBH, SPATA16, TRH, SLIRP, NOP16, PABIR3, GOLM1, CHN1, MYLIP, FRY, GADD45A, IER3, SKAP2, LRRN3, BOC, COL1A2,
PKP2, SOX18, RPS4X, RUNDC3B, TMEM100, FRG2C, UBE2S, CDH7, PCLO, VAX1, GUCY2C, WLS, SPARCL1, ASCL4, TMSB10, FLT1, TENM4, HHEX, TWIST1, SEMA6A, FZD7, H2AC8, NES, SFRP1, CDCA3,
ACTG2, SOX2, CERT1, TNNI1, GNAL, SOCS4, HOXB3, SLC7A3, RXRG, TYROBP, FAM162B, TM7SF2, ATP2B1, S100A9, GAS2L3, H4C5, EN1, BMP4, SLC25A18, TBX2, GPNMB, DEPTOR, RRM2, TNNT2, MARVELD3,
KIF1A, FGF11, ZIC2, DIAPH2, MMP9, CRYBA4, CYSLTR2, JCAD, FRRS1, AMOT, ANKRD45, DNAJA1, MOBP, EPHA4, MRAP2, RASL11B, ARHGAP30, RBM20, PPP1R2B, RPS27L, SFN, MKI67, SPP1, TCEAL9, PEBP1,
TERF1, ZNF471, LRRC37A2, TNNI3, ISL1, COL9A3, MFAP3L, EEIG2, SPDL1, PPEF1, MEIS1, PLEKHN1, UPK2, GCHFR, TMEM54, PRR15, PHC1, TNK1, CCNB1, MAGI2, MYO18A, DLGAP4, PPP1R3B, JPT1, VASH2,
KCNJ12, MAGI3, PAPPA2, SBSPON, CDON, LRRC4C, SC5D, MT-ATP6, PTPRZ1, RAB38, PTCHD1, ABCA1, GNAI1, ECM1, SLC7A14, H4C16, ACY3, LCP1, LAMC2, ARL4C, ADAMTS5, AOPEP, XK, LUM, DLX6,
IER2, GJA1, JAG1, PIEZO2, MROH8, TSC22D1, PHLDA1, CDA, PRSS12, RIMKLA, DAZ2, RHOB, GGH, H2BC13, GOLIM4, TNFRSF19, DTL, IFFO1, PCSK1N, EIF4EBP1, KIF5B, NLGN4X, SLCO2A1, EPHB1, PLXNA2,
LPAR6, CEACAM19, OLFML3, EDA, SLC39A2, SCG3, NPFF, TUBA4A, SPTSSB, JSRP1, CLDN3, ATP1B1, LCK, TP63, H1-5, ZNF770, GPM6B, ZFP36L2, CHCHD10, ABCG2, RASSF9, MKX, NRP2, CSRP1, GLB1,
LHFPL6, PENK, MYO10, IQUB, LMO4, CAPN6, MLPH, UNC13C, PDE8B, ARHGAP27, COCH, CRYM, POU5F1B, LGR5, SERHL2, UBE2J1, DHRS2, TMSB15A, HTRA1, SELENOM, SGK2, CALCR, CREB3L2, GREB1L, TPD52,
ASNS, EIF5A, MOK, ADAMTSL4, SPHK1, ARID5B, TTYH1, AVP, DSG3, RCSD1, MIMS2, QSER1, EPB42, INPP5D, MYL7, MPP1, CGAS, KCNK1, KIFAP3, HOXD1, HS3ST1, HECW2, MYOCD, CRABP2, RIPPLY3,
CDH4, GPATCH4, GPR158, PLK1, KIF23, SCT, KCNJ6, DLL1, GABRB2, GDPD2, PTAR1, TCF4, RASD1, PRRG4, TMEM37, SAMD3, DGCR6L, WDHD1, RFX4, PRSS2, ABCA4, ZIC1, MGST2, DOC2B, RFPL4AL1,
RGS2, NKD1, NEBL, NANOGP1, DIRAS2, RARRES2, RUBCNL, GPRC5A, BMPER, GABRQ, FFAR4, GLIPR2, HOXA7, VSNL1, CGNL1, CD55, SMOC1, ECT2, CDRT4, KIF21A, SOX6, TCEAL7, ARHGAP40, DYNLT3, CLDN6,
MBNL2, GRHL2, CXXC4, CACNA2D2, TMEM150C, SNAI1, RACGAP1, ANO3, PHACTR1, EDN1, CDX4, NPM1, TLR4, TRPA1, KRT23, PTTG1, HSPB1, FTL, VTCN1, HAS2, PIM1, KCND3, GAL, CADM1, CALD1,
KIF14, FHOD3, ITGA1, MT-ND5, PRICKLE2, IRX5, ARRDC2, NECAB1, ID3, WASL, SCN11A, SET, RFPL3, BUB1, GSTA2, DSP, POU3F1, EPHB3, CCDC6, ARHGAP28, DDT, HLA-DRB3, DGCR6, DAAM1, HCLS1,
B4GALT6, CLEC4D, FRG2, SLC5A7, FBN2, CNKSR3, CYP26A1, SOX21, HOXC6, WWTR1, SACK1D, PLA2G4C, FEZ2, HAPLN1, AKR1D1, TMEM132B, STMN2, SESN3, ACVRL1, DKK1, LRP2, BNC2, SP6, PHKG1, NUDCD1,
CHL1, CDH11, CACHD1, EGLN3, NUSAP1, FAM13A, LRRC2, CKS1B, APOBEC3G, CUZD1, PHLDB2, UBE2C, FXYD1, WNT8A, KRT7, HSPB8, PCDH7, RIGI, CSF2RA, GLRA3, HHLA1, SPINT2, HOXD9, CD9, FGF17,
CLDN4, CAMK2D, IFITM1, ADAMTS1, ANXA1, SUCO, GREM1, ROR2, KRT16, PREX2, KIF4A, RHOBTB3, MEIS3, TLE4, KCNN4, DMRT3, VASH1, PRLR, GTF2IRD2, NANOGP8, CHMP4C, IRX6, THRB, LYPD2, MT-ND4,
TSC22D3, SLC39A8, MAB21L2, DAZ3, ANG, LITAF, IDH1, LNX1, S100A13, LGALS1, GABRA1, WNT6, ATP6V0D2, IL6ST, BAMBI, COL25A1, MECOM, PHLDA2, FST, TNFRSF11A, GSTM3, TINAGL1, STOM, JARID2, LAYN,
TNNC2, ARHGAP11A, FGFBP1, GYPC, SLC7A5, EDNRB, JUP, KCNMA1, AP1S2, TBCA, SOX17, SOX15, PRKAR2B, TDO2, TOP2A, DSE, SCN4A, MEPE, KCNN3, GNG11, HHIP, RBMS1, SMAGP, APOL3, MCC,
OLFM3, APOA2, DIO3, PPP1R14C, NEB, DMD, DLC1, CTSK, MACIR, PSTPIP2, LOX, NAP1L3, CEBPZ, ACTA2, PDGFRA, UPP1, SLC16A6, MYOM2, CTSV, SOCS3, DIO2, AKR1C3, FIGN, PAQR8, IGFBP4,
TNIP3, POU5F1, ARHGAP31, CRYGS, MVD, MEGF9, PPARG, PMP22, RBFOX1, FOS, PPP2R2B, PTTG2, MOXD1, IRAG1, JADE1, TTR, HMMR, HEY1, CCDC3, EZR, GZMK, SYT6, EREG, NRK, MEIS3P2,
PRRX1, PIMREG, SERPINE2, LMOD1, SNAI2, SULF2, IGDCC3, GFPT2, QDPR, GLIPR1L1, HHIPL2, APOBEC3F, DCN, BHLHE41, NAV2, NXPH2, SEMA3A, ARHGAP24, SLC17A8, ACO1, CDCA7L, PRSS3, TSPAN5, ZNF467, KRT18,
DUSP6, SLPI, PAX8, CAVIN3, EXPH5, MNS1, RAB11FIP1, MYL4, LPL, TXN, ERP27, IRX2, APOL4, SLC49A3, ERBB4, AKR1C2, TRIM2, FUT8, MYO1B, LEF1, CCNB2, ALPK2, GALNT18, DLGAP5, RASGRP1,
COLQ, AKR1C4, TRMT9B, MSMO1, H4C14, CTTNBP2, MTSS1, PRSS35, H2AC12, RNF152, CSF3R, HOXB2, LRRC32, SEMA3E, ACTC1, EPHA7, ANO4, GTF2IRD2B, ZNF804A, FAM162A, LY6E, PTGR1, SHISAL2B, CTF1, CD200,
ATOH8, SELE, PLA2G2A, LYPD6B, EGR2, TTC3, PLCL1, FLRT3, EBF2, AURKB, USP41P, PSIP1, SNAPC1, GNL3, RGS16, TPD52L1, DKK2, FOXF1, GSTA5, KCNH5, HPSE, RNF19A, NPPB, TOMM7, GADD45B,
DEFB1, ATP2B4, SLC7A2, APOL1, EGR1, NEDD9, RABGAP1L, WNT5A, CCN2, KRT80, SEMA3C, PRSS23, MLLT3, CREB5, PAPPA, ITM2A, ITGB1, SLC3A2, COL11A2, TRDN, PRSS3P2, FGFBP3, PDLIM7, PKDCC, THY1,
HTR7, FAM241A, WNT5B, GUCY1A1, CYB5D2, GPRC5C, SAMD11, KCNJ18, CAMK2N1, NBEA, HELLS, HOXB8, ENC1, DLX2, S100Z, SOCS2, CENPA, S100A4, CDCA8, CAPN2, COL23A1, PLOD1, EBF3, PLEKHF1, ARL4D,
PCDH18, EPB41L4A, DUSP4, PRDM1, SLC36A1, LRRC37B, NPY, UNC50, UBASH3B, COL4A1, HVCN1, SAT1, BEX1, CCR1, TAGLN, ZC3HAV1, TUBB2A, AMER2, COX6A2, LDB2, CCNG2, DDIT3, TFPI, VAT1L, SLC20A2,
SHISA6, RBM24, CDKN1C, SLC7A11, APOBEC3H, RPL22L1, OTX1, NKAIN2, FHL1, HLA-DRA, NPNT, NODAL, AKAP12, SP5, EPCAM, NFKBIA, RIPOR2, MYL9, EPB41L3, HAND2, NEXN, EPHB6, H1-2, HEY2, YPEL5,
ANGPT2, SYT1, MGAT4C, S1PR3, SPNS3, SMTNL2, TAGLN2, TNIK, LARP7, ARL4A, SYDE2, MGLL, HSPD1, CCNE2, LRRC37A3, HS6ST2, PTPRS, WDR76, PLBD1, RDX, TCEAL5, COL6A3, NCALD, SCUBE3, HMGN5,
ACADSB, PGF, POLR3G, CAMKK2, CDKN1A, PTGER3, ITGAV, SOX4, IGF1, DTWD2, EFNA1, RAB17, H4C12, CGN, MPC2, NLGN4Y, CROT, ROBO2, CBLC, TNFRSF11B, BIK, PMEL, CD48, BACE2, SLC2A14,
FILIP1, CNMD, NDC80, PDGFA, LMO2, ELMO1, CTNNA3, HSPA8, DTX4, TTC29, ADAMTS18, TRIM55, MT-ND6, NUDT4, MALT1, MMP23B, NMRK2, ANXA2P2, WIPF1, ACTA1, COL2A1, ZEB2, OTOR, SHISA3, MSX2,
GJD2, IQGAP2, F12, TRPV2, CDH6, LMO7, CXCL12, RBP1, APOBEC3D, FBXL16, MRS2, LZTS1, KDM7A, HOXB6, SLC4A8, SOX3, RESF1, CHRD, FRG2B, ANKS1A, RPRM, SERHL, GRP, MYLK3, SLC9A9,
TXLNG, TTC39B, NRIP1, DCDC2, SEZ6L, BAALC, CXCL2, LBR, RAMP1, RGS4, TLL1, MESP1, ASPM, LEFTY2, FGD4, UNC5C, COLEC12, CHN2, FREM2, FGF4, MDFIC, H1-3, SOWAHA, RNF43, SLC2A12,
KLF3, TMEM88, VRTN, CDKN3, FGF13, DEPDC1, ENDOD1, IL17RE, ALCAM, PPA1, LPIN1, SGK1, TNFRSF12A, PPID, EMC10, RAB37, RGL1, TCEA1, HGF, KDR, CLVS2, SOX7, HES2, PITX1, SMAD9,
FOLR1, MATN3, KANK1, FAM124B, VWA5A, QPCT, MARK1, SORCS1, B3GNT7, NDST3, CCDC172, USP9X, CDX2, RGS13, SH2D3C, H4C8, FRMD6, AASS, MKRN1, ADAMTS6, ARHGAP29, FABP5P3, LRP1B, SMARCA2, LYPD1,
LY6H, CCDC112, RAB25, B4GALT1, ARHGAP42, G2E3, GNB4, CAV1, CXCR4, HOXB5, KDELR3, HOXA1, ITGA2, NRG1, FMOD, ACKR3, MYOZ1, KLHDC8A, PMAIP1, HLA-DQB1, ANKRD37, GATA6, NPY1R, HJURP, PYHIN1,
H4C11, AP3B2, LMF1, PTHLH, SCG5, TPM1, MEIS3P1, FGF10, USP44, TMPRSS11F, HNF1B, CAST, DBI, OSBPL9, NDRG2, EFNA5, SLC2A1, PRTG, ATP12A, ACAT2, PLEK2, KCNK12, H4C1, SLC29A1, S100A11,
RFPL1, PDK4, BACH2, EIF3K, LRAT, SUSD3, SOX11, SVIP, FRZB, ETS2, KANK4, RIPPLY2, IGF2, CNR1, CHRNA3, KLHL34, SIX3, VGF, DDIT4, PTCH1, ARHGAP18, DAB2, RUNX1, GRHL1, KLK13,
PRSS22, AKR1C1, CARD6, FAM184A, ARMCX3, NTS, TGM1, KIF26B, PPIC, SPRY1, PLAC9, UMODL1, PDPN, SDC4, PTGS2, ALDH3A2, S100A10, CRYBA1, GAP43, URAD, NUF2, UGP2, GRIK3, ELF3, LTB,
PRC1, SRY, UNC5B, EPB41L2, COL5A1, ZMAT4, ABCC9, ABLIM1, SERINC5, TFAP2C, ITGB8, GLRX, RPP25, HLA-DRB1, CITED2, KCNK10, AHNAK, CDH10, INSIG1, ARHGAP15, SCML4, BTG1, CD99, MSX1, KLKB1,
EMP3, NASP, EPS8L2, S100A8, S100A6, MPZL1, LIFR, KLF7, PHACTR2, GABRG3, APLNR, AK4P3, CILK1, VCAN, EPSTI1, DLG2, NTM, RALB, TENT5C, KCNJ8, CBR3, CYP1B1, COL11A1, NRG2, BCAT1,
TUBB2B, IL1RAPL1, PCP4, LCA5L, ITGA6, IDO1, GADD45G, BEX2, RERG, TAC3, KRT19, FAM20A, RSPO3, PIK3R1, B2M, SCN9A, PLD3, NUAK1, HLA-DMB, BHLHE22, KIF18A, LRP10, DOCK2, LRRN4, RHOC,
MXRA8, CRYAB, HEBP1, NUDT8, PRRT4, SEMA3D, PCDH9, ABCC12, SCGN, ADSS2, SERPINB9, PRR11, AMBN, ISM1, CAV2, CHST8, DACT1, BBC3, DKK4, KIT, PODXL, CLDN11, TNC, CA8, SPIN4,
PSD, NQO2, FILIP1L, FXYD4, GDF3, FOXH1, SLC5A3, TMEM123, CER1, NPC2, ARFGEF1, VAMP8, ANKRD65, ABCC4, SLC7A8, ETS1, CPE, CNTN5, DAZ4, MYRFL, MCOLN2, FOSL1, PAX3, H2AJ, PAMR1,
CDC42EP3, ERMN, TNS4, TRPM7, NUCB2, ARHGAP10, CDC6, MMP2, TRIM24, IFITM3, VCL, PDLIM2, SAMD13, KHDRBS3, JADE3, CRABP1, ISLR2, SELENOP, LONRF3, TACC1, NEFM, POU3F2, APOL2, MDK, FOSL2,
KLF5, CHST9, TBKBP1, PHOX2A, ZFHX4, RDH10

Gene list: PMC7728446-elife-59445-data6.xlsx-Reseed Up Down genes-Average Gene Expression Correlation Between Reseed And Gastruloid On The Basic Of Top 2 000 Shared HVGs
Study: PMC7728446
